Disease: myopathy, lactic acidosis, and sideroblastic anemia 2
Species: Danio rerio
Database: Alliance of Genome Resources disease annotations
Description: A myopathy, lactic acidosis, and sideroblastic anemia characterized by marked phenotypic variablity in time of onset and severity of symptoms that has material basis in homozyous or compound heterozygous mutation in YARS2 on 12p11.21.
Identifier: DOID:0111186
Synonyms: MLASA2; YARS2-RELATED CONDITION; YARS2-RELATED DISORDERS
Parent terms: is a myopathy, lactic acidosis, and sideroblastic anemia
Evidence codes: IEA electronic annotation

Associated genes (1):
- yars2 (tyrosyl-tRNA synthetase 2, mitochondrial): implicated via orthology, IEA based on YARS2 (Hsa)
